Organism: Homo sapiens
Source: Gene Ontology annotations
Aspect: molecular function
Evidence codes: IBA biological aspect of ancestor; IEA electronic annotation; NAS non-traceable author statement

Genes annotated directly (5):
- CRYGD (crystallin gamma D): enables, NAS PMID:12507494; IBA
- CRYGB (crystallin gamma B): enables, NAS PMID:12507494; IBA; IEA
- CRYGA (crystallin gamma A): enables, NAS PMID:12507494; NAS PMID:3670288; IBA
- CRYGC (crystallin gamma C): enables, NAS PMID:12507494; IBA
- BFSP1 (beaded filament structural protein 1): enables, IEA; IBA

Genes annotated directly: enables, IEA (9):
BFSP2, CPOX, CRYAA, CRYAB, HSPB2, HSPB6, LIM2, MIP, VIM

Genes annotated directly: enables, IBA (5):
- CRYBA1 (crystallin beta A1)
- CRYBA2 (crystallin beta A2)
- CRYBB1 (crystallin beta B1)
- CRYBG3 (crystallin beta-gamma domain containing 3)
- CRYGN (crystallin gamma N)

Genes annotated directly: enables, IBA; IEA (4):
- CRYBA4 (crystallin beta A4)
- CRYBB3 (crystallin beta B3)
- CRYGS (crystallin gamma S)
- CRYBB2 (crystallin beta B2)

GO term: structural constituent of eye lens
The action of a molecule that contributes to the structural integrity of the lens of an eye.
Identifier: GO:0005212
Parent terms: is a structural molecule activity
